Set: PMC12146336-Data_Sheet_1.pdf-135-ENSG00000162924_REL
Species: Homo sapiens
Database: Harmonizome dataset Rummagene Transcription Factor Associations 2026
Study: PMC12146336
Set type: transcription factor
Association: gene-transcription factor associations from automated text-mining of biomedical literature
Measurement: association by text-mining

Genes (20):
BCL6, BIRC2, BIRC3, CDKN1A, DUSP4, GADD45B, IER2, KLF2, LDLR, MAP2K3, MSC, MYC, NFE2L2, NFKBIE, NR4A2, PER1, PLEK, PNRC1, ZBTB10, ZFP36
